Organism: Homo sapiens
Source: Enrichr library Rummagene kinases
Set type: gene sets mined from supplementary tables of open-access papers
Resource: https://rummagene.com/

Genes (10):
JAK3, KDR, KIT, KRAS, MAGOH, MAP2K1, MAPK1, MAX, MED12, MET

Gene set: PMC5495776-41523 2017 28 MOESM1 ESM.docx-0-JAK2 JAK2
Study: PMC5495776
